cardiac muscle cell contraction
Homo sapiens, Gene Ontology annotations

The actin filament-based process in which cytoplasmic actin filaments slide past one another resulting in contraction of a cardiac muscle cell.

Identifier: GO:0086003
Parent terms: is a actin-mediated cell contraction; part of cardiac muscle contraction
Child terms with annotated genes: cardiac muscle cell action potential involved in contraction (45)
Aspect: biological process
Evidence codes: IEA electronic annotation; ISS sequence or structural similarity; NAS non-traceable author statement

Genes annotated directly (7):
- KCNQ1 (potassium voltage-gated channel subfamily Q member 1): involved in, NAS PMID:31834838
- SLC9A1 (solute carrier family 9 member A1): involved in, IEA
- PIK3CA (phosphatidylinositol-4,5-bisphosphate 3-kinase catalytic subunit alpha): involved in, ISS (part of response to muscle stretch); IEA
- TNNC1 (troponin C1, slow skeletal and cardiac type): involved in, ISS; IEA
- KCNE1 (potassium voltage-gated channel subfamily E regulatory subunit 1): involved in, NAS PMID:31834838
- CAMK2D (calcium/calmodulin dependent protein kinase II delta): involved in, ISS (occurs in cardiac ventricle) PMID:12676814
- GSN (gelsolin): involved in, IEA; ISS (part of response to muscle stretch) PMID:30568254

Complexes and other annotated entities (1):
- KCNQ1-KCNE1 I(Ks) channel complex: involved in, NAS PMID:31834838

Further genes annotated to more specific terms (43):
ANK2, ATP1A1, CACNA1C, CACNA1D, CACNA1G, CACNA2D1, CACNB2, CAV3, DLG1, FGF12, GJA1, GJC1, GPD1L, KCNA5, KCND3, KCNE2, KCNE3, KCNE4, KCNE5, KCNH2, KCNJ2, KCNJ3, KCNJ5, KCNJ8, KCNN2,
NEDD4L, PKP2, RYR2, SCN10A, SCN11A, SCN1A, SCN1B, SCN2A, SCN2B, SCN3A, SCN3B, SCN4A, SCN4B, SCN5A, SCN7A, SCN8A, SCN9A, SNTA1
